Organism: Mus musculus
Source: MSigDB 2026.2.Mm, Mammalian Phenotype Ontology

Members (53):
Arhgef2, Azi2, Cc2d1a, Cd14, Cd200r1, Cgas, Cxcl5, Dhx58, Flt3, Hcfc2, Ifi204, Ifi207, Ifih1, Ifnar1, Ifnar2, Irak1, Irak2, Irak4, Irf1, Irf5, Irf7, Irf8, Irf9, Klra17, Lrrc8e,
Map3k8, Mapk14, Mavs, Mex3c, Msr1, Myd88, Nlrc5, Pacsin1, Parp9, Peli1, Rsad2, Slc15a4, Tbk1, Ticam1, Ticam2, Tirap, Tlr3, Tlr4, Tlr7, Tlr9, Tradd, Trex1, Tril, Trim14, Trim65,
Unc93b1, Usp20, Znfx1

Set: MP_DECREASED_INTERFERON_TYPE_I_SECRETION
reduction in the production or release of any of the cytokines that bind to the IFN-alpha receptor (IFNAR) complex, a heterodimer of IFNAR1 and IFNAR2 chains, and fulfill key functions in anti-viral immunity
Exact source: MP:0031704
